abnormal interleukin level
Mus musculus, Mouse Genome Informatics, Mammalian Phenotype annotations of single-gene genotypes

deviation from the normal levels of soluble factors which stimulate growth-related activities of leukocytes as well as other cell types; they enhance cell proliferation and differentiation, DNA synthesis, secretion of other biologically active molecules and responses to immune and inflammatory stimuli

Identifier: MP:0008751
Parent terms: is a abnormal cytokine level
Child terms with annotated genes: abnormal circulating interleukin level (276); increased interleukin level (171); decreased interleukin level (130); abnormal interleukin-2 level (15); abnormal interleukin-4 level (33); abnormal interleukin-5 level (12); abnormal interleukin-13 level (10)

Genes whose perturbation gives this phenotype (64):
- Il17a (interleukin 17A): Il17a<tm1Yiw>/Il17a<tm1Yiw> PMID:12354389
- Trim21 (tripartite motif-containing 21): Trim21<tm1Mwah>/Trim21<tm1Mwah> PMID:19635858
- Sftpa1 (surfactant associated protein A1): Sftpa1<tm1Haw>/Sftpa1<tm1Haw> PMID:11867335
- Ace (angiotensin I converting enzyme): Ace<tm6Keb>/Ace<tm6Keb> PMID:17525278
- Trpm2 (transient receptor potential cation channel, subfamily M, member 2): Trpm2<tm1Yamo>/Trpm2<tm1Yamo> PMID:18542050
- Trem2 (triggering receptor expressed on myeloid cells 2): Trem2<tm1Cln>/Trem2<tm1Cln> PMID:16951310
- Serpine1 (serine (or cysteine) peptidase inhibitor, clade E, member 1): Serpine1<tm1Mlg>/Serpine1<tm1Mlg> PMID:15869599
- Tlr4 (toll-like receptor 4): Tlr4<Lps-d>/Tlr4<Lps-d> PMID:15731076
- Ier3 (immediate early response 3): Ier3<tm1Mxw>/Ier3<tm1Mxw> PMID:19923449
- Jph4 (junctophilin 4): Jph4<tm1Hta>/Jph4<tm1Hta> PMID:26929330
- Cbs (cystathionine beta-synthase): Cbs<tm1Unc>/Cbs<tm1Unc> PMID:15887121
- Pla2g10 (phospholipase A2, group X): Pla2g10<Gt712Lex>/Pla2g10<Gt712Lex> PMID:17403936
- Rorc (RAR-related orphan receptor gamma): Rorc<tm1Amj>/Rorc<tm1Amj> PMID:17581589
- Tbx21 (T-box 21): Tbx21<tm1Glm>/Tbx21<tm1Glm> PMID:11786643; Tbx21<tm1Glm>/Tbx21<+> PMID:11786643
- Icos (inducible T cell co-stimulator): Icos<tm1Flv>/Icos<tm1Flv> PMID:11343121; Icos<tm1Shr>/Icos<tm1Shr> PMID:11343122
- Il10 (interleukin 10): Il10<tm1Cgn>/Il10<tm1Cgn> PMID:16476050
- Tlr3 (toll-like receptor 3): Tlr3<tm1Flv>/Tlr3<tm1Flv> PMID:16936008; Tlr3<tm1Flv>/Tlr3<tm1Flv> PMID:16424225
- Il31ra (interleukin 31 receptor A): Il31ra<tm1Ngh>/Il31ra<tm1Ngh> PMID:17353366
- Ahr (aryl-hydrocarbon receptor): Ahr<tm1Bra>/Ahr<tm1Bra> PMID:17322371
- Mir21a (microRNA 21a): Mir21a<tm1.1Mer>/Mir21a<tm1.1Mer> PMID:21849676
- Inpp5d (inositol polyphosphate-5-phosphatase D): Inpp5d<tm1Rkh>/Inpp5d<tm1Rkh> PMID:21640975
- Misp (mitotic spindle positioning): Misp<em2Nsas>/Misp<em2Nsas> PMID:36596561
- Vdr (vitamin D (1,25-dihydroxyvitamin D3) receptor): Vdr<tm1Mbd>/Vdr<tm1Mbd> PMID:16476050
- Il36g (interleukin 36G): Il36g<tm1Lex>/Il36g<tm1Lex> PMID:29848754
- Fasl (Fas ligand): Fasl<gld>/Fasl<gld> PMID:3009614
- Akr1b8 (aldo-keto reductase family 1, member B8): Akr1b8<tm1Dgen>/Akr1b8<tm1Dgen> PMID:25538260
- Lilrb4a (leukocyte immunoglobulin-like receptor, subfamily B, member 4A): Lilrb4a<tm1Eol>/Lilrb4a<tm1Eol> PMID:17761953
- Sectm1a (secreted and transmembrane 1A): Sectm1a<em1Gcfa>/Sectm1a<em1Gcfa> PMID:32170929
- Hrh4 (histamine receptor H4): Hrh4<tm1Lex>/Hrh4<tm1Lex> PMID:16709868
- Cxcr2 (C-X-C motif chemokine receptor 2): Cxcr2<tm1Mwm>/Cxcr2<tm1Mwm> PMID:11801688
- Kit (Kit proto-oncogene receptor tyrosine kinase): Kit<W>/Kit<W-v> PMID:16709868
- Twist2 (twist basic helix-loop-helix transcription factor 2): Twist2<tm1(cre)Dor>/Twist2<tm1(cre)Dor> PMID:12553906
- Spon2 (spondin 2, extracellular matrix protein): Spon2<tm1Mjb>/Spon2<tm1Mjb> PMID:14691481
- Il25 (interleukin 25): Il25<tm1Dart>/Il25<tm1Dart> PMID:16606667; Il25<tm1Dart>/Il25<tm1Dart> PMID:17200411
- Il23a (interleukin 23, alpha subunit p19): Il23a<tm1Dnax>/Il23a<tm1Dnax> PMID:16688182
- Ifih1 (interferon induced with helicase C domain 1): Ifih1<tm1Aki>/Ifih1<tm1Aki> PMID:16625202
- B2m (beta-2 microglobulin): B2m<tm1Unc>/B2m<tm1Unc> PMID:17562770
- Pla1a (phospholipase A1 member A): Pla1a<em1Appsc>/Pla1a<em1Appsc> PMID:35955693
- Nod2 (nucleotide-binding oligomerization domain containing 2): Nod2<tm1Jhgt>/Nod2<tm1Jhgt> PMID:17565376
- Htra2 (HtrA serine peptidase 2): Htra2<mnd2>/Htra2<mnd2> PMID:12009762
- Il18 (interleukin 18): Il18<tm1Liew>/Il18<tm1Liew> PMID:10453027
- Chrna7 (cholinergic receptor, nicotinic, alpha polypeptide 7): Chrna7<tm1Bay>/Chrna7<tm1Bay> PMID:12508119
- Uvrag (UV radiation resistance associated gene): Uvrag<Tn(pb-Act-RFP)1.100107015-HRAZhu>/Uvrag<Tn(pb-Act-RFP)1.100107015-HRAZhu> PMID:24081163
- Zdhhc2 (zinc finger, DHHC domain containing 2): Zdhhc2<em1Eko>/Zdhhc2<em1Eko> PMID:33488612
- Runx3 (runt related transcription factor 3): Runx3<tm1Yg>/Runx3<tm1Yg> PMID:15514019
- Notch2 (notch 2): Notch2<tm1.1Hhtg>/Notch2<+> PMID:28856714
- Fas (Fas cell surface death receptor): Fas<lpr>/Fas<lpr> PMID:3009614
- Gkn2 (gastrokine 2): Gkn2<tm1.1(KOMP)Vlcg>/Gkn2<tm1.1(KOMP)Vlcg> PMID:26974160
- Relb (Relb proto-oncogene, NFKB subunit): Relb<tm1Brv>/Relb<tm1Brv> PMID:9164938
- Tradd (TNFRSF1A-associated via death domain): Tradd<tm1.1Mpa>/Tradd<tm1.1Mpa> PMID:18641654
- Adora2b (adenosine A2b receptor): Adora2b<tm1Kra>/Adora2b<tm1Kra> PMID:16823489
- Elf4 (E74 like ETS transcription factor 4): Elf4<em1Hdu>/Elf4<em1Hdu> PMID:35266071
- Dusp1 (dual specificity phosphatase 1): Dusp1<tm1Lex>/Dusp1<tm1Lex> PMID:16424221
- Ticam1 (TIR domain containing adaptor molecule 1): Ticam1<tm1Aki>/Ticam1<tm1Aki> PMID:16625202
- Marchf7 (membrane associated ring-CH-type finger 7): Marchf7<Gt(ROSABetageo)1Summ>/Marchf7<Gt(ROSABetageo)1Summ> PMID:15670816; Marchf7<Gt(ROSABetageo)1Summ>/Marchf7<+> PMID:15670816
- Socs1 (suppressor of cytokine signaling 1): Socs1<tm1Jni>/Socs1<+> PMID:15197228
- Gpr35 (G protein-coupled receptor 35): Gpr35<tm1(KOMP)Vlcg>/Gpr35<tm1(KOMP)Vlcg> PMID:33990686
- Tlr2 (toll-like receptor 2): Tlr2<tm1Aki>/Tlr2<tm1Aki> PMID:16461338
- Lao1 (L-amino acid oxidase 1): Lao1<tm1Oka>/Lao1<tm1Oka> PMID:19276171
- Cd14 (CD14 antigen): Cd14<tm1Frm>/Cd14<tm1Frm> PMID:15731076
- Icam1 (intercellular adhesion molecule 1): Icam1<tm1Jcgr>/Icam1<tm1Jcgr> PMID:7911822
- Lepr (leptin receptor): Lepr<db>/Lepr<db> PMID:16373670
- Il21 (interleukin 21): Il21<tm1Lex>/Il21<tm1Lex> PMID:17581589
- C3ar1 (complement component 3a receptor 1): C3ar1<tm1Raw>/C3ar1<tm1Raw> PMID:12421977

Further genes annotated to more specific terms (256):
Plcd1, Trp53, Il13ra1, Usp49, Il6ra, Vsig4, Gbp5, Adar, Il13, Msmp, Itgb2, Tmem106a, Siglec1, Npy1r, Zcchc3, Foxp3, Spp1, Dhx58, Map3k14, Stat6, Cxcl5, Il4ra, Unc93b1, Prdx5, Itgal,
Il6, Il13ra2, fpw, Clec4d, Brd2, Sirt3, Nmi, Sod1, Il12rb2, Thbd, AW112010, Mc4r, Atg16l1, Nlrc3, Ube2s, Klhdc10, Bbs12, Bpi, Ing4, Dusp22, Bag4, Marchf2, Trim29, Tyk2, Il27ra,
Clec4a2, Txndc2, Lacc1, Tfpi2, Rdur, Socs2, Il6st, Flt3, Mavs, Cav1, Ptpn6, Tcra-J, C4bp, Il18bp, Ccdc92, Irak4, Ctse, Il27, Aim2, Arid5a, Zdhhc11, Marchf5, Pomc, Ifit2, Il1r1,
Cxcl16, Il10ra, Hdac6, Krt1, Nfe2l2, Clec4e, Prkce, Slc15a4, Gata1, Nlrx1, Lat2, Lyn, Procr, Tnfrsf1a, Mep1a, C5ar1, Siglech, Irf1, Trim38, Ccr3, Rnf122, Cd28, Siglece, Tlr7, Trim31,
Colgalt2, Rab27a, Ptgs2os, Sgms1, Irak2, C1qtnf4, Foxn1, Cyrib, Lsm3, Ace2, Apex1, Usp20, Stat4, Nfkbib, Igtp, Itln1, Usp18, Tnk2, Ifngr1, Ldlr, Ccl2, Crh, Lgals3bp, Wdr41, Zc3h7ait,
Smad3, Parp1, Tbk1, Cebpb, Yod1, Stat1, Tnfrsf10b, Mmp25, Slamf6, Jmjd8, Nfil3, Mmp9, Akr1c21, U90926, Rhbdd3, Slc33a1, Il2, Psmb10, Adamdec1, Hspb8, Prkab1, Il12a, Apba3, Smcr8, Ifi204,
Il1r2, Scarb1, Tbc1d23, Irf5, Myd88, Tlr8, Casp12, Tnfaip8, Pip4k2c, Riox2, Lif, Stx11, Hectd3, N4bp1, Sting1, Peli1, Itgad, Trim8, Nfkbia, Trim41, Hexb, C3, Nmu, Mir122, C9orf72,
Pilrb1, Tnfaip8l2, Klra17, Ager, Cd19, Ash1l, Cybb, Gnai2, Peli2, Gt(ROSA)26Sor, Il1rn, Olfm4, Traj18, Il22, Zranb1, Mefv, Rnf128, Ramp1, Ncoa3, Zg16, Smpdl3b, Clec7a, Ifng, Ifnar1, Ptger4,
Timd4, Cd44, Arrb2, Slc6a14, Snrnp40, Nfatc2ip, Smg1, Tnf, Enpp2, F3, Il5, Lrrc19, Ifi35, Nlrp6, Gm41610, Asah1, Tslp, Irgm1, Dusp11, Gimap5, Nfkb1, Retnlb, Zfp35, Ppia, Rasal3,
Fcer1a, Pglyrp2, Prap1, Tollip, Olr1, Stk38, Mtfmt, Osmr, Mir146, Il1a, Card11, 1700016L21Rik, Zdhhc1, Nckap1l, Casp4, Nlrp3, Mta2, F2rl1, Lrrc4c, Trafd1, Fos, Rubcn, Sh3bp2, Il1b, Pycard,
Il23r, Clic4, Wwp2, Ctsc, Prf1, Pcsk1
